Organism: Homo sapiens
Source: Enrichr library Rare Diseases AutoRIF Gene Lists
Set type: genes associated with a disease
Resource: https://amp.pharm.mssm.edu/geneshot/

Genes (13):
ATP6V1B1, HP, SLC4A3, SLC4A1, MT-ATP8, SLC4A2, MT-ATP6, SLC12A2, CACNA1S, ABO, APRT, SLC12A1, ATP6V0A4

Gene set: Distal primary acidosis familial
